Organism: Homo sapiens
Source: ChEA3 tissue library, retina
Content: genes co-expressed with the factor in samples of this tissue

Co-expressed genes (300):
ZNF823, SNX11, AC084219.2, ELAC1, TAF7, MIS12, SMG8, AC006449.1, AC006449.2, RRN3, UBA2, ZNF263, COPS3, RNF138, VAPA, RBMX2, NUDT21, SRP54, ZFP1, CWC25, LMAN1, MAP2K4, RSL24D1, ZSWIM3, INTS14,
ARMCX5, ZNF222, PDCD7, COIL, ASB7, ODAD4, ZNF146, ZNF565, ZNF180, GLOD4, DDX5, ZNF625-ZNF20, AC006486.9, CBX1, HSPA13, RAMAC, CTD-2161E19.1, ZNF404, NKRF, ARL2-SNX15, PIERCE2, MTCP1, GTF2H2B, RP13-104F24.1, IFT52,
NDUFV2P1, LL22NC03-80A10.6, ZNF461, SMARCA1, CDKN2AIP, ZNF57, TVP23C-CDRT4, RIOK3, KRT10-AS1, TCEA1, RP11-697E2.6, TBC1D26, HNRNPC, MORF4L2, CH17-258A22.4, NEDD8-MDP1, PARP16, RP13-33H18.1, ZNF816-ZNF321P, CRNKL1, HAUS1, ZNF18, UBE2D2, USP27X, PAIP1,
CDC42, METTL4, UBE2J1, H3-3B, ARMCX1, PDXDC2P, RAE1, TMSB4XP6, NPIPA3, TIGD7, RP4-734P14.4, ELP5, SNRPB2, BTG3, UBE2A, ELP2, ZC3H7A, SOCS6, PRPSAP2, AF196972.4, POLR3F, NPIPA2, AAGAB, DHX40, SYCE2,
DDX42, CH17-260O16.1, VBP1, NONO, C11orf58, ZNF304, ZNF175, DPM1, NXT1, SS18L1, RP11-73M18.2, PSMA4, CGRRF1, RAB2A, RNMT, RP11-540B6.3, PCNP, AC090774.2, RP11-350D17.3, FAM199X, SUMO1, NPIPA7, ZNF24, HSPE1-MOB4, RNASEH1P1,
IST1, ZNF550, AZIN1, ZNF607, CEP20, ETFA, CTC-471F3.5, RP11-344E13.1, SPAG9, SCFD1, HMGXB4, GPN1, CH17-140K24.5, PAFAH1B1, RHOT1, SCML2, CRAMP1, MED31, GZF1, RPRD1A, TRIP4, EPX, YWHAE, PFDN4, SLC71A1,
TRAPPC2B, CCT8, NXT2, ZNF627, ZSCAN32, SKA2, RBM12, MBD1, ARMCX3, MTX2, RBBP9, AP000275.65, ESF1, TBX10, C6orf62, ZNF260, ST13, MAGOH, SNRPA1, KHDRBS1, HEATR6, PBDC1, TRAPPC13P1, RRAGB, C1D,
SMG1P2, TMPOP2, CACNG6, JKAMP, DPY19L1, AMZ2P1, RYBP, THAP11, RNF139, GABPA, TINF2, TOP1, TCEAL1, MEX3C, CASP3, SRP9, SUMO2, CRYZL1, SRR, MKS1, EFL1, ZCCHC18, TMEM87A, IER3IP1, KLHL4,
COG4, SLC7A6OS, PLRG1, NOL11, CETN3, RPL18P11, CPT1B, COPB1, VAMP7, DGUOK, RPS20P14, CETN2, C21orf91, TCAF1, PDCD5, MPHOSPH6, MORC3, RCN2, TLK2, CDC23, MRPL1, RBM39, HNRNPL, RBMX, PDRG1,
UBE2K, RANP4, BIRC2, TMX3, SMN1, CTD-2021K4.1, TRMT6, RP3-417G15.1, HSP90AB1, E2F6, MMD, ARMCX6, NPIPP1, ERH, DERL2, TIMM21, ZNF232, RP11-163G10.2, PSMD10, ZNF227, CIAPIN1, ZNF699, SMARCE1, RAB28P5, RP11-540B6.2,
SKP1P3, UBE2E1, FASTKD5, RAD1P2, PSMD7, RP11-115N12.1, DDX3X, AC000041.8, ACTR5, USP32P3, CABLES1, HNRNPH3, RMDN3, DMRT3, AC024937.4, ZC3H15, ZNF211, GOLGA6L4, POLG2, UTP18, CCZ1, LRRC37B, HMGN1, MED4, AGAP7P,
KIAA0753, MIB1, HPF1, UBE2I, VTA1, DYNC1I2, CMTR2, PDPK1, LLNLF-173C4.1, LRCH2, GADD45A, DCLRE1A, RAD17, ST20, GOLGA5, ESCO1, PET117, XRN2, ACTR6, GOLT1B, RP11-746M1.2, RPL21P3, MKKS, MOB4, AIMP1

Transcription factor: ZNF77 (zinc finger protein 77)
